Organism: Mus musculus
Source: Alliance of Genome Resources curated wild-type expression
Aspect: anatomical structure

Genes expressed here (2):
- Emx2 (empty spiracles homeobox 2): (TS14, RNA in situ) PMID:9453363
- Lhx1 (LIM homeobox protein 1): (TS14, immunohistochemistry) PMID:16018995

Structure: nephric duct, pronephric portion
Identifier: EMAPA:27602
Parent terms: part of nephric duct; part of pronephros
